Central Nervous System Infection
Homo sapiens, Enrichr library DisGeNET

Set type: genes associated with a disease
Resource: https://www.disgenet.org

Genes (16):
- MARCHF1
- AGRP (agouti related neuropeptide)
- ARTN (artemin)
- CCR3 (C-C motif chemokine receptor 3)
- CD40LG (CD40 ligand)
- CD79A (CD79a molecule)
- CSF2 (colony stimulating factor 2)
- DECR1 (2,4-dienoyl-CoA reductase 1)
- FCGR2B (Fc gamma receptor IIb)
- FCGR2C (Fc gamma receptor IIc (gene/pseudogene))
- GAP43 (growth associated protein 43)
- GSS (glutathione synthetase)
- LAMC2 (laminin subunit gamma 2)
- MYD88 (MYD88 innate immune signal transduction adaptor)
- PTS (6-pyruvoyltetrahydropterin synthase)
- TNF (tumor necrosis factor)
